# Pou5f1 (POU domain, class 5, transcription factor 1)

Organism: Mus musculus
Source: DoRothEA
Confidence scale: A (highest, curated) to E (lowest, predicted from motifs or co-expression)

Confidence C, negative mode of regulation (1):
- Cdx2 (caudal type homeobox 2)

Confidence C, positive mode of regulation (54):
Adgrl2, Angpt1, Ank2, Ank3, Anks1b, Bcar3, Bcr, Cacna1c, Cntnap2, Cpne4, Cripto, Dennd2b, Dnmbp, Ebf1, Epb41l2, Epha4, Fat1, Galnt10, Gas7, Gcnt2, Gpc6, Igf2bp3, Inpp5d, Jmjd1c, Kifc3,
Lefty1, Lefty2, Limch1, Lrrk1, Macf1, Magi2, Nanog, Nav1, Osbpl10, Patj, Rabgap1l, Runx1t1, Sash1, Shroom3, Smad3, Snrpn, Sorbs2, Sox2, Spats2l, Sptbn1, Stk10, Syne1, Syne2, Tacc2, Tiam2,
Tmem131l, Trim2, Wnt5b, Zeb2
